phosphoacetylglucosamine mutase activity
Rattus norvegicus, Gene Ontology annotations

Catalysis of the reaction: N-acetyl-alpha-D-glucosamine 1-phosphate = N-acetyl-D-glucosamine 6-phosphate.

Identifier: GO:0004610
Parent terms: is a intramolecular phosphotransferase activity
Aspect: molecular function
Evidence codes: IBA biological aspect of ancestor; IEA electronic annotation; ISO sequence orthology

Genes annotated directly (1):
- Pgm3 (phosphoglucomutase 3): enables, IEA; IBA; ISO
